Organism: Homo sapiens
Source: Harmonizome dataset GeneRIF Biological Term Annotations
Set type: biological term
Association: gene-biological term associations from literature-supported statements describing functions of genes
Measurement: association by literature curation

Genes (433):
DEFB4A, APOA1, NTRK1, CXCR3, MIR26B, VCP, SMOX, MAP3K7, MALT1, AIRE, CD1D, TWIST1, RARA, TSPO2, DEDD, ACE, RAB7B, F5, PROX1, NR4A1, GNRH1, IRAK1, IRF5, CD74, TP73,
FGF8, MMP2, CHRNA3, HIF1A, SLPI, EWSR1, PTPN2, ABCB1, AKAP5, GBA1, GADD45G, AKT1, ZHX1, ANXA1, SRC, TGFBR1, CDH3, MAP3K8, MAPK3, ANGPT2, PPARD, TNFSF14, TCP1, CCL26, ADA,
FCGR2A, S100A9, PECAM1, TSLP, CCN2, NOD1, KCNK2, ALOX15, LTF, SEL1L, ATM, ELANE, ECE1, FPR3, IRF7, SIAH2, THBS1, ATF1, CDKN2A, CHD1, CBL, LMO2, INHBA, GADD45A, ATF4,
UCP2, ID3, FOXP3, PDGFC, CLEC1B, PIK3CA, ADAM15, CCL5, SPHK1, TRIB3, TNF, ITGA3, TRAF6, PLCB3, NTN1, SKIL, S1PR2, IL1RN, GRM1, IL19, ENPP1, SENP2, TRPV1, TNFSF11, PLAT,
ITGAV, TNFSF10, CXCL16, CNR2, ID4, CDH1, S100A12, TP63, IGF1R, CD28, CCL27, JAK2, MIR200B, PLCG2, CASP8, MIR31, MAPK1, POMC, LGALS1, ATP2A2, DEDD2, MIR145, ITGB3, APOA2, CCL20,
GP6, MSX2, NPY, PTK2B, CTNND1, S1PR1, PLA2G10, STAB2, MRTFB, ADGRE2, VCAM1, YAP1, TACR2, ITGB5, FOXO3, AVP, PTAFR, SH3RF1, MIEF2, MTHFR, MMP8, SLC25A1, CTSG, HMOX1, MMP1,
ABCC11, HOXB9, NR3C1, ERG, CHIA, CXCL8, HAMP, MMP13, PPARG, F2RL1, EP300, MAPK14, FABP5, IL4R, SKI, CDK5R1, MIR125B1, CRHR1, CREB1, CSF1, SFRP1, MECOM, TRPA1, PAK1, FCGR1A,
MUC1, PIK3R3, GNA12, GRK2, SNAI1, F2R, SIGLEC11, CSF1R, CRH, PLPP6, PGF, TGFBR2, PLA2G7, ADIPOQ, PDGFA, TNFAIP3, MIR200C, RAC1, PTGER4, CMA1, ID1, BCL10, CD300A, SNAI2, IL33,
HMGA1, IL10, CNR1, SELE, TRPV4, LTA, MRTFA, ENG, TLR2, ITGA2, STAT6, TSHR, SLC29A1, UCN, SENP1, CDH13, JUND, TAP1, LAMA5, MAPK9, MIF, SLC3A2, ATF6, SMC3, WNT5A,
TACR1, SPARC, FLI1, AIMP1, HSPD1, SAT1, TNC, C5, PAOX, NPY1R, TRIB2, HSD17B1, PRLR, SP1, AURKA, TACR3, MC1R, NF1, MUC5AC, IL31, CDK6, ITGB1, FGFR3, CARD10, F3,
HGF, LYZ, GH1, CEACAM1, JUN, CITED2, SP3, F2, HMGB1, SPP1, SOD2, ESR1, SERPINE1, NLRP3, FASN, IL1B, FLT3, HAS2, CSF3, PIK3CD, TNFRSF11B, UCN2, IL4, SMAD3, TLR7,
FAS, ICAM1, PRDX3, CCL11, CDK8, TNFSF13B, UCN3, BAD, ITGA6, CTSL, IL20, MIR18A, TNFRSF1B, CTSH, PROCR, YY1AP1, IL12A, WFDC2, ID2, CCL2, RARB, TLR3, CHRNA5, IGF2, CTSS,
JAK1, ARRB2, AZU1, LEF1, CD163, PMAIP1, KHK, EGR1, LTC4S, BBC3, MMP9, ALOX5, WWTR1, MIR26A1, TNFRSF12A, SPRED1, NFKB1, AKT2, NOD2, CD300LB, CDC42, CRP, AR, HMOX2, CAT,
ITGA5, HRH4, MAPKAPK3, VEGFA, IL5, TGFB1, SPRED2, FPR2, IGFBP7, OXT, ITGA2B, LEP, TRIB1, MAPK8, NPPC, CXCL2, RAB9A, ACLY, FLT1, IL6, MIEF1, SDC4, TFAM, TGM2, APP,
PTEN, EGF, IL18, ACVRL1, TNFRSF1A, PTPN22, PLAU, REL, SNCA, CDK4, IL24, LGALS3, TNFSF12, BAX, ADRA2A, FTO, CHRNB4, CSF2RA, BOK, SIRT1, FGF1, EGFR, MIR143, SREBF1, ABCG2,
RETN, FGF2, MMP3, SERPINB2, PTGS2, IDO1, SMO, MIR146A, ADAM17, MIR219A2, IL13, PBX1, GRM2, PDGFRB, MYC, PIK3CG, CXCL10, PCSK9, PTPRC, CD14, GLRX, PLA2G2A, ZHX3, NR4A3, CLDN4,
TLR8, LCN2, CTSB, KCNH2, MYD88, FBXW7, XBP1, RBP4, S100A8, PTGES, IFNG, ANXA2, C5AR1, TP53, TPSAB1, ZHX2, PHB1, FOS, RIPK1, CXCL12, AHSG, TICAM1, MED25, IGFBP5, SPRY2,
MAPT, ASPH, NR4A2, CCR5, FLNA, FHL5, MAP3K5, GNA13

Set: mediators
